valsartan pharmacodynamics pathway
Homo sapiens, Rat Genome Database Pathway Ontology annotations

The pathway of valsartan-target interaction and of the biochemical or physiological responses to drug. The drug is an antagonist of the angiotensin II receptor type 1. Genetic variations can cause differences in the response of the organism to the drug.

Identifier: PW:0001689
Parent terms: is a valsartan drug pathway
Evidence codes: EXP inferred from experiment

Genes annotated directly: EXP from SMPDB (4):
REN, AGTR1, AGT, ACE
